# chondrodysplasia with platyspondyly, distinctive brachydactyly, hydrocephaly, and microphthalmia

Organism: Danio rerio
Source: Alliance of Genome Resources disease annotations
Evidence codes: IEA electronic annotation

A syndrome characterized by chondrodysplasia associated with other features including intrauterine growth retardation, hydrocephaly, macrocephaly, frontal bossing, microphthalmia, small low-set ears, and short flat nose that has material basis in heterozygous mutation in the HDAC6 gene on chromosome Xp11.23.

Associated genes (1):
- hdac6 (histone deacetylase 6): implicated via orthology, IEA based on HDAC6 (Hsa)

Identifier: DOID:0112106
Synonyms: X-linked dominant chondrodysplasia, Chassaing-Lacombe type; X-linked dominant chondrodysplasia-hydrocephaly-microphthalmia syndrome
Parent terms: is a brachydactyly; is a X-linked chondrodysplasia punctata 2; is a microphthalmia; is a hydrocephalus
